# tube formation (GO:0035148)

Organism: Homo sapiens
Source: miEAA, GO Annotations indirect mature

microRNAs (235):
hsa-let-7b-5p, hsa-miR-1-3p, hsa-miR-1-5p, hsa-miR-101-3p, hsa-miR-101-5p, hsa-miR-106a-5p, hsa-miR-106b-5p, hsa-miR-107, hsa-miR-10b-5p, hsa-miR-1184, hsa-miR-1205, hsa-miR-1229-5p, hsa-miR-124-3p, hsa-miR-1252-3p, hsa-miR-125a-3p, hsa-miR-125a-5p, hsa-miR-126-3p, hsa-miR-126-5p, hsa-miR-1277-3p, hsa-miR-1277-5p, hsa-miR-1278, hsa-miR-1285-3p, hsa-miR-129-5p, hsa-miR-1293, hsa-miR-1304-3p,
hsa-miR-133a-3p, hsa-miR-134-5p, hsa-miR-139-5p, hsa-miR-140-5p, hsa-miR-141-5p, hsa-miR-144-3p, hsa-miR-145-5p, hsa-miR-146a-5p, hsa-miR-147a, hsa-miR-150-5p, hsa-miR-15a-5p, hsa-miR-15b-5p, hsa-miR-16-1-3p, hsa-miR-16-5p, hsa-miR-17-3p, hsa-miR-17-5p, hsa-miR-181a-5p, hsa-miR-185-5p, hsa-miR-186-5p, hsa-miR-18a-3p, hsa-miR-193b-3p, hsa-miR-195-5p, hsa-miR-197-5p, hsa-miR-199a-3p, hsa-miR-199a-5p,
hsa-miR-200b-3p, hsa-miR-200c-3p, hsa-miR-203a-3p, hsa-miR-204-5p, hsa-miR-205-3p, hsa-miR-205-5p, hsa-miR-206, hsa-miR-20a-5p, hsa-miR-20b-5p, hsa-miR-21-5p, hsa-miR-211-5p, hsa-miR-2277-3p, hsa-miR-2278, hsa-miR-23b-3p, hsa-miR-24-3p, hsa-miR-2467-3p, hsa-miR-27b-3p, hsa-miR-2861, hsa-miR-296-5p, hsa-miR-297, hsa-miR-299-3p, hsa-miR-29a-3p, hsa-miR-29b-3p, hsa-miR-29c-3p, hsa-miR-302d-3p,
hsa-miR-30a-3p, hsa-miR-30a-5p, hsa-miR-30b-5p, hsa-miR-30c-5p, hsa-miR-30d-5p, hsa-miR-30e-5p, hsa-miR-3126-5p, hsa-miR-3132, hsa-miR-3144-5p, hsa-miR-3158-5p, hsa-miR-3163, hsa-miR-3187-5p, hsa-miR-3191-3p, hsa-miR-3194-3p, hsa-miR-32-5p, hsa-miR-320a-3p, hsa-miR-326, hsa-miR-329-3p, hsa-miR-330-3p, hsa-miR-330-5p, hsa-miR-335-3p, hsa-miR-335-5p, hsa-miR-338-3p, hsa-miR-34a-5p, hsa-miR-34b-3p,
hsa-miR-34c-5p, hsa-miR-361-5p, hsa-miR-362-3p, hsa-miR-363-3p, hsa-miR-363-5p, hsa-miR-3646, hsa-miR-3662, hsa-miR-3664-5p, hsa-miR-3667-3p, hsa-miR-3678-3p, hsa-miR-369-3p, hsa-miR-372-3p, hsa-miR-373-3p, hsa-miR-374a-5p, hsa-miR-374b-3p, hsa-miR-374b-5p, hsa-miR-375-3p, hsa-miR-378a-3p, hsa-miR-378g, hsa-miR-383-5p, hsa-miR-3907, hsa-miR-3917, hsa-miR-3924, hsa-miR-3941, hsa-miR-3976,
hsa-miR-410-3p, hsa-miR-423-3p, hsa-miR-424-5p, hsa-miR-4257, hsa-miR-4263, hsa-miR-4273, hsa-miR-429, hsa-miR-4483, hsa-miR-4486, hsa-miR-4497, hsa-miR-449a, hsa-miR-451b, hsa-miR-4524a-5p, hsa-miR-4524b-5p, hsa-miR-4639-3p, hsa-miR-4651, hsa-miR-4652-5p, hsa-miR-4667-5p, hsa-miR-4677-5p, hsa-miR-4695-5p, hsa-miR-4700-5p, hsa-miR-4714-5p, hsa-miR-4719, hsa-miR-4722-5p, hsa-miR-4735-5p,
hsa-miR-4755-5p, hsa-miR-4789-5p, hsa-miR-4793-5p, hsa-miR-485-5p, hsa-miR-495-3p, hsa-miR-497-5p, hsa-miR-5006-3p, hsa-miR-503-5p, hsa-miR-504-5p, hsa-miR-5088-3p, hsa-miR-514a-5p, hsa-miR-515-5p, hsa-miR-5189-5p, hsa-miR-5193, hsa-miR-5196-3p, hsa-miR-519d-5p, hsa-miR-519e-5p, hsa-miR-520g-3p, hsa-miR-520h, hsa-miR-544a, hsa-miR-567, hsa-miR-568, hsa-miR-5682, hsa-miR-5688, hsa-miR-5691,
hsa-miR-5692a, hsa-miR-5692b, hsa-miR-5692c, hsa-miR-5694, hsa-miR-5695, hsa-miR-576-5p, hsa-miR-598-5p, hsa-miR-603, hsa-miR-6078, hsa-miR-608, hsa-miR-612, hsa-miR-6165, hsa-miR-623, hsa-miR-627-3p, hsa-miR-637, hsa-miR-646, hsa-miR-660-3p, hsa-miR-670-5p, hsa-miR-6720-3p, hsa-miR-6732-5p, hsa-miR-6734-3p, hsa-miR-6739-3p, hsa-miR-6745, hsa-miR-6748-5p, hsa-miR-6752-5p,
hsa-miR-6756-5p, hsa-miR-6759-5p, hsa-miR-6761-3p, hsa-miR-6766-5p, hsa-miR-6769a-5p, hsa-miR-6769b-5p, hsa-miR-6793-5p, hsa-miR-6805-3p, hsa-miR-6810-5p, hsa-miR-6838-5p, hsa-miR-6842-5p, hsa-miR-6847-5p, hsa-miR-6860, hsa-miR-6870-3p, hsa-miR-6871-3p, hsa-miR-6873-5p, hsa-miR-6875-5p, hsa-miR-6883-3p, hsa-miR-6884-5p, hsa-miR-7-1-3p, hsa-miR-7-2-3p, hsa-miR-7110-5p, hsa-miR-7155-5p, hsa-miR-7156-5p, hsa-miR-718,
hsa-miR-8065, hsa-miR-8089, hsa-miR-8485, hsa-miR-9-5p, hsa-miR-92a-3p, hsa-miR-92b-3p, hsa-miR-93-5p, hsa-miR-935, hsa-miR-942-3p, hsa-miR-95-5p
